Organism: Mus musculus
Source: TFLink, small-scale evidence

Targets (10):
- Abcb1a (ATP-binding cassette, sub-family B member 1A): chromatin immunoprecipitation assay, inferred by curator [GTRD, TRRUST]; PMID 18242748, 29087512, 27924024, 18773899
- Abcb4 (ATP-binding cassette, sub-family B member 4): chromatin immunoprecipitation assay, inferred by curator [GTRD, TRRUST]; PMID 18242748, 29087512, 27924024
- Arnt (aryl hydrocarbon receptor nuclear translocator): inferred by curator [TRRUST]; PMID 29087512, 23567972
- Bmp4 (bone morphogenetic protein 4): inferred by curator [TRRUST]; PMID 29087512, 24794868
- Cyp7a1 (cytochrome P450, family 7, subfamily a, polypeptide 1): inferred by curator [TRRUST]; PMID 24421394, 29087512
- Eomes (eomesodermin): inferred by curator [TRRUST]; PMID 29087512, 24663216
- Fgf21 (fibroblast growth factor 21): inferred by curator [TRRUST]; PMID 29087512, 23283977, 20851878
- Id2 (inhibitor of DNA binding 2): inferred by curator [TRRUST]; PMID 29087512, 24663216
- Per2 (period circadian clock 2): inferred by curator [TRRUST]; PMID 17182630, 29087512
- Ptgs2 (prostaglandin-endoperoxide synthase 2): inferred by curator [TRRUST]; PMID 24994935, 12743120, 29087512

Transcription factor: Nfil3 (nuclear factor, interleukin 3, regulated)
